Elevated expression in vascular associated smooth muscle cell (brain cell type)
Homo sapiens, Human Protein Atlas

Genes (600):
- KCNAB1: (cell type enhanced, 41.1 nCPM)
- UTRN: (cell type enhanced, 2274.1 nCPM)
- OR51E2: (group enriched, 20.0 nCPM)
- TMEM38B: (cell type enhanced, 135.8 nCPM)
- PDLIM7: (cell type enhanced, 131.5 nCPM)
- LCN10: (group enriched, 1.3 nCPM)
- JUNB: (cell type enhanced, 627.1 nCPM)
- MT-ND6 (mitochondrially encoded NADH dehydrogenase 6): (cell type enhanced, 32.0 nCPM)
- ANXA2: (cell type enhanced, 96.1 nCPM)
- PHLDA2: (cell type enriched, 96.9 nCPM)
- DNMT3L: (cell type enhanced, 1.5 nCPM)
- NEXN: (cell type enhanced, 154.6 nCPM)
- WTIP: (group enriched, 284.1 nCPM)
- ADH1B: (group enriched, 15.1 nCPM)
- PEAK3: (cell type enhanced, 2.0 nCPM)
- ARHGEF39: (cell type enhanced, 4.6 nCPM)
- ALKAL2: (cell type enhanced, 28.7 nCPM)
- ID3: (cell type enhanced, 393.4 nCPM)
- NFKB2: (cell type enhanced, 10.0 nCPM)
- MYADM: (cell type enhanced, 79.2 nCPM)
- SYNGR2: (group enriched, 43.7 nCPM)
- TNFSF15: (cell type enhanced, 2.1 nCPM)
- PHETA2: (group enriched, 4.6 nCPM)
- CRIM1: (cell type enhanced, 1358.0 nCPM)
- THBS1: (group enriched, 68.4 nCPM)
- AVPR1A: (group enriched, 9.6 nCPM)
- NXN: (cell type enhanced, 352.9 nCPM)
- PLAC9: (group enriched, 124.1 nCPM)
- CLMN: (cell type enhanced, 598.7 nCPM)
- SYDE1: (cell type enhanced, 25.9 nCPM)
- GRIP2: (cell type enhanced, 177.1 nCPM)
- ACTB: (cell type enhanced, 2209.7 nCPM)
- IGF2: (group enriched, 105.5 nCPM)
- MSRB3: (cell type enhanced, 777.0 nCPM)
- RGS6: (cell type enhanced, 2367.7 nCPM)
- EVA1B (eva-1 homolog B): (group enriched, 33.6 nCPM)
- MROH5: (cell type enriched, 8.6 nCPM)
- NR4A1: (cell type enhanced, 497.8 nCPM)
- SBSPON: (group enriched, 47.8 nCPM)
- JAG1: (cell type enhanced, 624.6 nCPM)
- POLR1H: (cell type enhanced, 37.8 nCPM)
- TMSB15A: (cell type enhanced, 1.7 nCPM)
- MYOM1: (cell type enhanced, 410.1 nCPM)
- OLFML1: (group enriched, 12.3 nCPM)
- S100A4: (group enriched, 245.4 nCPM)
- EHBP1L1: (group enriched, 112.4 nCPM)
- CCL2: (cell type enhanced, 21.3 nCPM)
- PGF: (group enriched, 79.9 nCPM)
- FBXO32: (cell type enhanced, 240.1 nCPM)
- SGCA: (group enriched, 29.5 nCPM)
- MAFF: (cell type enhanced, 22.9 nCPM)
- VIM: (cell type enhanced, 1423.6 nCPM)
- GRK5 (G protein-coupled receptor kinase 5): (cell type enhanced, 461.0 nCPM)
- SLC51B: (group enriched, 7.9 nCPM)
- FYCO1: (cell type enhanced, 47.3 nCPM)
- NFIL3: (cell type enhanced, 68.6 nCPM)
- CDK2: (cell type enhanced, 8.0 nCPM)
- ANXA1: (group enriched, 74.6 nCPM)
- PEAR1: (group enriched, 51.5 nCPM)
- PDGFRB: (cell type enhanced, 573.5 nCPM)
- FZD10: (group enriched, 11.5 nCPM)
- MYL12A: (cell type enhanced, 106.6 nCPM)
- FAM167B: (group enriched, 2.5 nCPM)
- OLFML2A: (group enriched, 89.2 nCPM)
- TWIST2: (cell type enhanced, 18.7 nCPM)
- ECE1: (cell type enhanced, 277.5 nCPM)
- EFHD1: (cell type enhanced, 190.6 nCPM)
- REM1: (group enriched, 26.3 nCPM)
- VASP: (cell type enhanced, 51.0 nCPM)
- GPX8: (cell type enhanced, 9.2 nCPM)
- ARHGAP42: (cell type enhanced, 400.7 nCPM)
- SYNPO2: (cell type enhanced, 736.4 nCPM)
- KIAA0040: (cell type enhanced, 39.5 nCPM)
- NFATC4: (group enriched, 47.8 nCPM)
- AJUBA: (cell type enhanced, 15.6 nCPM)
- FOXC2: (group enriched, 82.8 nCPM)
- LTBP1: (cell type enhanced, 1013.2 nCPM)
- SLIT3: (cell type enhanced, 1918.0 nCPM)
- PTGIS (prostaglandin I2 synthase): (cell type enhanced, 54.5 nCPM)
- GSDMD: (group enriched, 14.1 nCPM)
- ITPRIP: (group enriched, 38.9 nCPM)
- COPZ2: (group enriched, 16.3 nCPM)
- SLC38A11: (group enriched, 1915.6 nCPM)
- ISYNA1: (group enriched, 179.2 nCPM)
- MYO1C: (cell type enhanced, 86.6 nCPM)
- OR4D9: (cell type enhanced, 1.6 nCPM)
- SPHK1: (cell type enhanced, 8.2 nCPM)
- IRAG1 (inositol 1,4,5-triphosphate receptor associated 1): (cell type enhanced, 169.4 nCPM)
- DLL4: (group enriched, 25.7 nCPM)
- SOD3: (cell type enhanced, 287.8 nCPM)
- DUSP1: (cell type enhanced, 402.9 nCPM)
- HSPB7: (group enriched, 26.3 nCPM)
- PLAU: (group enriched, 9.4 nCPM)
- SMTN: (cell type enhanced, 90.7 nCPM)
- NR4A3: (cell type enhanced, 160.7 nCPM)
- TACC1: (cell type enhanced, 944.8 nCPM)
- HIP1: (cell type enhanced, 744.0 nCPM)
- OLFML2B: (group enriched, 24.6 nCPM)
- P2RX3: (cell type enhanced, 1.3 nCPM)
- LRP10: (cell type enhanced, 52.7 nCPM)
- AOC3: (cell type enriched, 85.5 nCPM)
- GPNMB: (group enriched, 26.3 nCPM)
- TAGLN: (cell type enriched, 2667.4 nCPM)
- CD93: (group enriched, 15.1 nCPM)
- DES: (cell type enriched, 60.0 nCPM)
- CALHM5: (group enriched, 10.2 nCPM)
- PTP4A3: (cell type enhanced, 107.2 nCPM)
- ZFP36: (cell type enhanced, 150.4 nCPM)
- KIF18A: (cell type enhanced, 7.7 nCPM)
- MEDAG: (group enriched, 11.0 nCPM)
- ITGA5: (group enriched, 24.5 nCPM)
- FHL5: (group enriched, 579.5 nCPM)
- VASN: (cell type enhanced, 52.1 nCPM)
- FRZB: (group enriched, 338.7 nCPM)
- INF2: (cell type enhanced, 125.5 nCPM)
- LRIG3: (cell type enhanced, 67.4 nCPM)
- C19orf33: (group enriched, 2.9 nCPM)
- COL18A1: (cell type enhanced, 371.1 nCPM)
- PTGER1: (cell type enhanced, 5.2 nCPM)
- KANK2: (group enriched, 186.5 nCPM)
- CCL21: (cell type enriched, 1.7 nCPM)
- RNASE4: (cell type enhanced, 26.1 nCPM)
- TINAGL1: (group enriched, 248.6 nCPM)
- MYH9: (cell type enhanced, 382.9 nCPM)
- ETS1: (group enriched, 199.6 nCPM)
- KCNE3: (group enriched, 8.2 nCPM)
- AMIGO2: (cell type enhanced, 25.2 nCPM)
- SORBS3: (cell type enhanced, 117.8 nCPM)
- NET1: (group enriched, 219.2 nCPM)
- YBX3: (cell type enhanced, 238.0 nCPM)
- IER3: (group enriched, 39.1 nCPM)
- ATF3: (group enriched, 213.9 nCPM)
- MGP: (group enriched, 238.8 nCPM)
- FLNC: (cell type enhanced, 12.2 nCPM)
- DHRS3: (group enriched, 50.0 nCPM)
- SYNE2: (group enriched, 665.2 nCPM)
- CFB: (cell type enhanced, 1.7 nCPM)
- UNC45B: (cell type enriched, 2.3 nCPM)
- WNT6: (cell type enhanced, 17.5 nCPM)
- ADAMTSL5: (group enriched, 4.1 nCPM)
- RAB20: (cell type enhanced, 23.5 nCPM)
- TBX18: (cell type enhanced, 459.0 nCPM)
- SUSD2: (cell type enhanced, 34.2 nCPM)
- RASL11A: (group enriched, 33.2 nCPM)
- CLIC4: (cell type enhanced, 335.8 nCPM)
- PLN: (cell type enriched, 197.5 nCPM)
- TUBB6: (cell type enhanced, 104.4 nCPM)
- FOXC1: (group enriched, 114.1 nCPM)
- PLEKHG2: (group enriched, 62.0 nCPM)
- MFAP4 (microfibril associated protein 4): (group enriched, 61.1 nCPM)
- ESYT2: (cell type enhanced, 1373.9 nCPM)
- CD8B2: (group enriched, 6.1 nCPM)
- MAP7D3: (cell type enhanced, 59.4 nCPM)
- IL17B: (cell type enhanced, 2.2 nCPM)
- CSRP2: (group enriched, 131.9 nCPM)
- FILIP1: (cell type enriched, 405.7 nCPM)
- P2RX1: (group enriched, 7.4 nCPM)
- LGALS1: (cell type enhanced, 383.5 nCPM)
- AXL: (cell type enhanced, 197.3 nCPM)
- PDGFA: (cell type enhanced, 95.7 nCPM)
- H1-2 (H1.2 linker histone, cluster member): (cell type enhanced, 13.7 nCPM)
- CAV2: (group enriched, 263.0 nCPM)
- HBA2: (cell type enhanced, 14.1 nCPM)
- MNDA: (cell type enhanced, 96.3 nCPM)
- MEOX2: (group enriched, 23.0 nCPM)
- IGFBP4: (cell type enhanced, 109.9 nCPM)
- KCNA5: (cell type enhanced, 38.9 nCPM)
- ACTG2: (cell type enriched, 117.5 nCPM)
- ARPC1B: (group enriched, 98.1 nCPM)
- CCDC102A: (cell type enhanced, 11.2 nCPM)
- DAAM2: (group enriched, 290.7 nCPM)
- NTN1: (cell type enhanced, 205.8 nCPM)
- EGFLAM: (cell type enhanced, 22.7 nCPM)
- EPS8: (group enriched, 1605.6 nCPM)
- TIMP1: (cell type enhanced, 88.0 nCPM)
- NPR1: (group enriched, 4.1 nCPM)
- CPED1: (group enriched, 352.6 nCPM)
- ARHGAP17: (cell type enhanced, 355.4 nCPM)
- PLCE1: (cell type enhanced, 658.7 nCPM)
- SRL: (cell type enriched, 51.9 nCPM)
- ALPK3: (cell type enhanced, 65.0 nCPM)
- S100A11: (group enriched, 138.2 nCPM)
- COBLL1: (group enriched, 1048.4 nCPM)
- MAP3K7CL: (cell type enhanced, 73.8 nCPM)
- S1PR3 (sphingosine-1-phosphate receptor 3): (group enriched, 62.6 nCPM)
- SOCS3 (suppressor of cytokine signaling 3): (group enriched, 14.0 nCPM)
- CSRP1 (cysteine and glycine rich protein 1): (group enriched, 291.5 nCPM)
- CNN1: (cell type enriched, 146.9 nCPM)
- ATOH8: (group enriched, 24.6 nCPM)
- CASP7: (group enriched, 19.4 nCPM)
- CCN1: (cell type enhanced, 190.3 nCPM)
- GSN: (group enriched, 343.9 nCPM)
- DSTN: (cell type enriched, 1186.2 nCPM)
- CCDC107: (cell type enhanced, 129.8 nCPM)
- TMEM200B (transmembrane protein 200B): (group enriched, 11.5 nCPM)
- FOXD1: (group enriched, 50.2 nCPM)
- ACTN1: (cell type enhanced, 424.2 nCPM)
- CAV1: (group enriched, 329.5 nCPM)
- SYTL2: (cell type enhanced, 362.5 nCPM)
- PDLIM3 (PDZ and LIM domain 3): (cell type enhanced, 218.7 nCPM)
- LRRC3: (cell type enhanced, 2.8 nCPM)
- KRT19: (cell type enhanced, 6.9 nCPM)
- EPHX3: (group enriched, 2.1 nCPM)
- HRC: (group enriched, 21.8 nCPM)
- SNAI2: (cell type enhanced, 5.1 nCPM)
- LIMS2: (cell type enhanced, 125.4 nCPM)
- SLC67A1: (cell type enhanced, 12.5 nCPM)
- FSTL1: (group enriched, 78.9 nCPM)
- SMOC2: (cell type enhanced, 210.0 nCPM)
- UACA: (cell type enhanced, 364.8 nCPM)
- MYO3A: (group enriched, 141.9 nCPM)
- COL1A1 (collagen type I alpha 1 chain): (group enriched, 32.3 nCPM)
- SIX1: (group enriched, 9.0 nCPM)
- MDP1 (magnesium dependent phosphatase 1): (cell type enriched, 1.1 nCPM)
- HES4: (group enriched, 439.6 nCPM)
- ZNF331: (group enriched, 519.7 nCPM)
- TBC1D1: (cell type enhanced, 793.3 nCPM)
- JUN: (cell type enhanced, 260.2 nCPM)
- EOLA2: (cell type enhanced, 11.5 nCPM)
- ACTN4: (cell type enhanced, 671.8 nCPM)
- ADAMTS1: (group enriched, 457.4 nCPM)
- CNGA1: (cell type enhanced, 38.8 nCPM)
- SLC22A3: (cell type enhanced, 313.0 nCPM)
- BGN: (group enriched, 261.2 nCPM)
- VAMP5: (cell type enhanced, 44.4 nCPM)
- TIMP3 (TIMP metallopeptidase inhibitor 3): (group enriched, 1297.4 nCPM)
- HIGD1B: (group enriched, 127.3 nCPM)
- RHOB: (cell type enhanced, 525.6 nCPM)
- DEFB124: (cell type enhanced, 1.8 nCPM)
- LMOD1: (cell type enriched, 416.3 nCPM)
- ITGA1: (cell type enhanced, 396.9 nCPM)
- THBD: (group enriched, 11.6 nCPM)
- ELL2: (cell type enhanced, 570.4 nCPM)
- ADAMTS9: (cell type enhanced, 140.5 nCPM)
- MTHFD2: (cell type enhanced, 35.9 nCPM)
- ERRFI1: (cell type enhanced, 123.8 nCPM)
- COL3A1: (cell type enhanced, 78.5 nCPM)
- FOXS1: (cell type enhanced, 34.3 nCPM)
- CDK15: (cell type enhanced, 26.0 nCPM)
- DACT3: (cell type enhanced, 86.2 nCPM)
- UBA2: (cell type enhanced, 400.3 nCPM)
- MARVELD1: (cell type enhanced, 52.5 nCPM)
- LAMA5: (cell type enhanced, 109.5 nCPM)
- PRKG1: (cell type enhanced, 7325.8 nCPM)
- NKX6-1: (group enriched, 18.5 nCPM)
- TCF7L1: (group enriched, 192.4 nCPM)
- PLP2: (cell type enhanced, 38.4 nCPM)
- FOSB: (cell type enriched, 65.0 nCPM)
- MOCS1: (cell type enhanced, 39.0 nCPM)
- AC132217.2: (group enriched, 3.4 nCPM)
- PRELP: (group enriched, 126.8 nCPM)
- ITIH3 (inter-alpha-trypsin inhibitor heavy chain 3): (cell type enriched, 20.2 nCPM)
- NAMPT: (group enriched, 237.6 nCPM)
- EPAS1: (group enriched, 610.1 nCPM)
- TEAD2: (cell type enhanced, 19.5 nCPM)
- COL4A1: (cell type enriched, 770.0 nCPM)
- PYGM: (group enriched, 19.6 nCPM)
- MYO1E: (cell type enhanced, 321.8 nCPM)
- RTL8B: (cell type enhanced, 13.2 nCPM)
- MYL9: (cell type enriched, 1610.3 nCPM)
- TFPI: (group enriched, 159.7 nCPM)
- C4B: (cell type enhanced, 1.0 nCPM)
- ASB2: (group enriched, 21.7 nCPM)
- ADRA2A: (cell type enhanced, 15.1 nCPM)
- ADGRA2: (cell type enhanced, 139.6 nCPM)
- CACNA1H: (cell type enhanced, 48.0 nCPM)
- EPHA2: (group enriched, 30.3 nCPM)
- STING1: (group enriched, 31.3 nCPM)
- PDLIM5: (cell type enhanced, 1322.3 nCPM)
- HSPB2: (cell type enhanced, 22.8 nCPM)
- RNF152: (group enriched, 811.3 nCPM)
- TENT5B (terminal nucleotidyltransferase 5B): (cell type enriched, 9.6 nCPM)
- C1orf167: (cell type enhanced, 3.8 nCPM)
- EMX2: (cell type enhanced, 32.3 nCPM)
- GJA4: (group enriched, 76.3 nCPM)
- VKORC1: (cell type enhanced, 1.8 nCPM)
- EVC2 (EvC ciliary complex subunit 2): (group enriched, 23.8 nCPM)
- PCDH18: (cell type enhanced, 50.0 nCPM)
- PDE4C: (group enriched, 88.8 nCPM)
- CAVIN1: (group enriched, 266.3 nCPM)
- EBF1: (group enriched, 2855.4 nCPM)
- COL14A1: (cell type enriched, 413.7 nCPM)
- ARHGAP10: (group enriched, 1433.0 nCPM)
- OR51E1: (cell type enriched, 21.5 nCPM)
- ZFHX3: (cell type enhanced, 3880.9 nCPM)
- RARRES2: (group enriched, 46.9 nCPM)
- FOXF2: (group enriched, 22.3 nCPM)
- CAVIN3: (group enriched, 154.7 nCPM)
- TSPAN4: (group enriched, 29.8 nCPM)
- TRABD2B: (group enriched, 173.3 nCPM)
- TEAD4: (group enriched, 15.7 nCPM)
- SIPA1: (group enriched, 14.5 nCPM)
- NPNT: (cell type enhanced, 143.6 nCPM)
- MT1A: (cell type enhanced, 7.5 nCPM)
- FAM20A: (group enriched, 61.5 nCPM)
- CALD1: (group enriched, 2377.0 nCPM)
- CFH: (group enriched, 148.7 nCPM)
- PTGIR: (cell type enhanced, 7.2 nCPM)
- DPPA4: (cell type enhanced, 1.2 nCPM)
- MRGPRF: (group enriched, 75.5 nCPM)
- VSIG2: (group enriched, 7.3 nCPM)
- ENTPD1: (group enriched, 240.7 nCPM)
- KRABD1: (cell type enhanced, 2.5 nCPM)
- LRRC10B: (cell type enhanced, 24.0 nCPM)
- TLN1 (talin 1): (cell type enhanced, 215.3 nCPM)
- ETV7 (ETS variant transcription factor 7): (group enriched, 13.1 nCPM)
- AGTR1: (cell type enhanced, 30.6 nCPM)
- ZNF703: (cell type enhanced, 34.3 nCPM)
- LRRC32: (group enriched, 78.3 nCPM)
- ACTA2: (cell type enriched, 2247.8 nCPM)
- MYO1B: (group enriched, 673.7 nCPM)
- TGFB1I1: (group enriched, 100.7 nCPM)
- SVIL: (cell type enhanced, 533.9 nCPM)
- PSME1: (cell type enhanced, 53.7 nCPM)
- LPP: (cell type enhanced, 2556.0 nCPM)
- DACH2: (cell type enhanced, 191.9 nCPM)
- VIPR2: (cell type enhanced, 43.8 nCPM)
- TSPO: (cell type enhanced, 64.2 nCPM)
- KLF11: (cell type enhanced, 24.0 nCPM)
- NTN4: (cell type enhanced, 489.0 nCPM)
- CCL26: (group enriched, 5.2 nCPM)
- RHOD: (cell type enhanced, 7.6 nCPM)
- ITGB1BP2: (cell type enriched, 3.2 nCPM)
- CCN5: (cell type enhanced, 11.4 nCPM)
- ADAMTS7: (group enriched, 4.4 nCPM)
- MMP26: (cell type enhanced, 16.8 nCPM)
- PRMT2IP: (cell type enhanced, 14.4 nCPM)
- CCND1: (group enriched, 58.2 nCPM)
- NTF3: (cell type enhanced, 40.3 nCPM)
- ACTC1: (cell type enhanced, 8.5 nCPM)
- EGR1: (cell type enhanced, 81.1 nCPM)
- RCN3: (group enriched, 15.3 nCPM)
- TBX15 (T-box transcription factor 15): (group enriched, 41.9 nCPM)
- NOTCH3: (group enriched, 608.3 nCPM)
- VGLL3: (cell type enhanced, 58.9 nCPM)
- ARHGEF25: (cell type enhanced, 4.4 nCPM)
- ZBTB7C: (cell type enhanced, 369.3 nCPM)
- PLEKHG3: (cell type enhanced, 100.7 nCPM)
- ZBTB42: (cell type enhanced, 2.3 nCPM)
- MYOCD (myocardin): (cell type enriched, 547.0 nCPM)
- SIX5: (group enriched, 12.1 nCPM)
- SLC2A4: (group enriched, 32.0 nCPM)
- NID1: (cell type enhanced, 122.6 nCPM)
- RGL3: (cell type enhanced, 43.5 nCPM)
- CSPG4: (group enriched, 115.7 nCPM)
- KLF4: (cell type enhanced, 47.7 nCPM)
- FLNA: (cell type enriched, 1014.0 nCPM)
- PLSCR4: (group enriched, 102.0 nCPM)
- ERBB2: (group enriched, 20.0 nCPM)
- SERPING1: (group enriched, 96.8 nCPM)
- FOXD2: (group enriched, 8.2 nCPM)
- A2M: (group enriched, 635.8 nCPM)
- INPP5A: (cell type enhanced, 268.2 nCPM)
- CALHM2: (cell type enhanced, 21.4 nCPM)
- TMEM51: (cell type enhanced, 150.4 nCPM)
- MEF2B: (cell type enhanced, 35.4 nCPM)
- ESAM (endothelial cell adhesion molecule): (group enriched, 101.6 nCPM)
- MAP3K6: (cell type enhanced, 16.0 nCPM)
- OLAH: (cell type enhanced, 7.5 nCPM)
- DLC1: (group enriched, 3776.2 nCPM)
- RBPMS2 (RNA binding protein, mRNA processing factor 2): (group enriched, 72.7 nCPM)
- CCRL2: (cell type enhanced, 3.1 nCPM)
- SERTAD3: (cell type enhanced, 14.0 nCPM)
- HSPG2: (cell type enhanced, 106.7 nCPM)
- PARM1: (cell type enhanced, 151.9 nCPM)
- IL4R: (cell type enhanced, 79.7 nCPM)
- ADRA1D: (group enriched, 3.9 nCPM)
- HSPB8: (group enriched, 84.8 nCPM)
- ANGPT4: (cell type enriched, 14.3 nCPM)
- CCN2 (cellular communication network factor 2): (cell type enhanced, 99.6 nCPM)
- C11orf96: (cell type enriched, 10.4 nCPM)
- C1QTNF2: (cell type enhanced, 27.8 nCPM)
- SPRY1: (cell type enhanced, 63.5 nCPM)
- CD9: (cell type enhanced, 199.9 nCPM)
- SIK1: (cell type enhanced, 1.4 nCPM)
- ENSG00000254979: (cell type enhanced, 1.3 nCPM)
- EMP2: (cell type enhanced, 115.4 nCPM)
- NUDT4: (cell type enhanced, 122.0 nCPM)
- GEM: (group enriched, 142.4 nCPM)
- NR2F2: (group enriched, 426.2 nCPM)
- COL1A2: (cell type enhanced, 173.6 nCPM)
- EHD2: (group enriched, 126.6 nCPM)
- IER2: (cell type enhanced, 160.3 nCPM)
- COX6A2: (cell type enriched, 12.9 nCPM)
- NT5DC2: (cell type enhanced, 36.3 nCPM)
- ABRA: (cell type enhanced, 1.5 nCPM)
- H2AJ: (cell type enhanced, 45.1 nCPM)
- ADAP2: (group enriched, 77.5 nCPM)
- SERPINH1: (cell type enhanced, 62.9 nCPM)
- GBP2: (group enriched, 44.6 nCPM)
- RRAD: (group enriched, 83.0 nCPM)
- RIPK4: (group enriched, 1.7 nCPM)
- GABRE (gamma-aminobutyric acid type A receptor subunit epsilon): (cell type enhanced, 25.6 nCPM)
- EIF4A3: (cell type enhanced, 91.7 nCPM)
- YAP1: (group enriched, 263.5 nCPM)
- BCAM (basal cell adhesion molecule (Lutheran blood group)): (group enriched, 296.0 nCPM)
- ANO1: (cell type enhanced, 45.9 nCPM)
- GJA5: (group enriched, 20.1 nCPM)
- IL6: (group enriched, 5.1 nCPM)
- NXT1 (nuclear transport factor 2 like export factor 1): (cell type enhanced, 19.6 nCPM)
- CDKN1A: (group enriched, 46.9 nCPM)
- GPRC5C: (group enriched, 160.1 nCPM)
- MAP3K20 (mitogen-activated protein kinase kinase kinase 20): (cell type enhanced, 651.3 nCPM)
- KAZALD1: (cell type enhanced, 2.0 nCPM)
- EMILIN1: (cell type enhanced, 37.3 nCPM)
- HTR1F: (cell type enhanced, 21.9 nCPM)
- CRISPLD2: (group enriched, 467.9 nCPM)
- VSTM4: (cell type enhanced, 111.2 nCPM)
- COL6A2: (group enriched, 256.5 nCPM)
- CHMP4C: (group enriched, 7.7 nCPM)
- CEBPD: (cell type enhanced, 230.4 nCPM)
- ADAMTS15: (group enriched, 16.2 nCPM)
- RASGRP2: (cell type enhanced, 79.8 nCPM)
- RBPMS: (cell type enhanced, 2005.7 nCPM)
- FOXL1: (group enriched, 17.1 nCPM)
- ITGA8: (cell type enhanced, 654.5 nCPM)
- ADIRF: (cell type enhanced, 739.6 nCPM)
- ANGPT1: (cell type enhanced, 338.2 nCPM)
- FOS: (group enriched, 860.2 nCPM)
- P2RY2: (cell type enhanced, 1.8 nCPM)
- NAALADL1: (cell type enhanced, 5.8 nCPM)
- CRIP1: (cell type enriched, 252.0 nCPM)
- HEY2: (cell type enhanced, 231.2 nCPM)
- MUSTN1: (group enriched, 399.6 nCPM)
- CD44: (cell type enhanced, 152.8 nCPM)
- KLF2 (KLF transcription factor 2): (cell type enhanced, 227.7 nCPM)
- TCIRG1: (group enriched, 12.8 nCPM)
- TMEM184A: (cell type enhanced, 2.8 nCPM)
- TRIP6: (cell type enhanced, 42.4 nCPM)
- TGFBI: (group enriched, 29.3 nCPM)
- CHST14: (group enriched, 7.5 nCPM)
- FOSL2: (group enriched, 224.3 nCPM)
- PPP1R15A: (cell type enhanced, 55.7 nCPM)
- SPARC: (cell type enhanced, 321.7 nCPM)
- TPM2: (cell type enriched, 1056.0 nCPM)
- CCNB2: (cell type enhanced, 3.7 nCPM)
- TRARG1: (cell type enhanced, 1.1 nCPM)
- IGFBP7: (group enriched, 2059.2 nCPM)
- NES: (cell type enhanced, 32.0 nCPM)
- TNFRSF12A: (cell type enhanced, 20.2 nCPM)
- NMRK2: (group enriched, 5.6 nCPM)
- PPP1CB (protein phosphatase 1 catalytic subunit beta): (cell type enhanced, 330.1 nCPM)
- ALDH1B1: (cell type enhanced, 7.7 nCPM)
- CDC50B: (group enriched, 20.2 nCPM)
- WDR1: (cell type enhanced, 128.8 nCPM)
- RCAN2: (cell type enhanced, 2187.2 nCPM)
- COL4A2: (cell type enhanced, 671.3 nCPM)
- SLURP2: (cell type enhanced, 5.5 nCPM)
- HES1: (group enriched, 50.2 nCPM)
- TBX3 (T-box transcription factor 3): (group enriched, 48.7 nCPM)
- ACKR3: (cell type enhanced, 193.2 nCPM)
- COX7A1: (cell type enhanced, 89.0 nCPM)
- PACSIN3: (cell type enhanced, 9.3 nCPM)
- AEBP1: (group enriched, 173.4 nCPM)
- TULP2: (cell type enhanced, 4.0 nCPM)
- VCL: (cell type enhanced, 474.8 nCPM)
- GPX3: (group enriched, 58.7 nCPM)
- HAPLN3: (group enriched, 17.8 nCPM)
- RASL12: (group enriched, 104.5 nCPM)
- GLP1R: (cell type enhanced, 3.0 nCPM)
- LMCD1: (cell type enhanced, 109.6 nCPM)
- ECM2: (group enriched, 75.8 nCPM)
- CX3CL1: (cell type enhanced, 136.3 nCPM)
- KCNMB1: (group enriched, 78.8 nCPM)
- IFITM2: (group enriched, 237.4 nCPM)
- PDLIM1: (cell type enhanced, 44.2 nCPM)
- LSMEM2: (cell type enhanced, 4.2 nCPM)
- SERPINB1 (serpin family B member 1): (group enriched, 28.3 nCPM)
- C1QTNF1: (group enriched, 120.3 nCPM)
- ALX3: (group enriched, 10.7 nCPM)
- NIBAN1: (cell type enhanced, 494.8 nCPM)
- TBX2: (group enriched, 320.5 nCPM)
- CCL19: (cell type enriched, 165.0 nCPM)
- PTER (phosphotriesterase related): (group enriched, 14.1 nCPM)
- NR4A2: (cell type enhanced, 153.3 nCPM)
- HSPB6: (cell type enhanced, 22.9 nCPM)
- LYVE1 (lymphatic vessel endothelial hyaluronan receptor 1): (group enriched, 23.0 nCPM)
- PDE3A (phosphodiesterase 3A): (cell type enriched, 2523.0 nCPM)
- TDRD1: (cell type enhanced, 7.1 nCPM)
- SUSD5 (sushi domain containing 5): (cell type enhanced, 149.3 nCPM)
- NRARP: (cell type enhanced, 220.9 nCPM)
- CHML (CHM like Rab escort protein): (cell type enhanced, 2.8 nCPM)
- GATA6: (cell type enhanced, 7.4 nCPM)
- RASSF3: (group enriched, 136.2 nCPM)
- LBH: (group enriched, 314.7 nCPM)
- COL27A1: (group enriched, 95.0 nCPM)
- CRIP2: (cell type enhanced, 155.4 nCPM)
- S100A6: (cell type enhanced, 612.4 nCPM)
- DEFB131B (defensin beta 131B): (cell type enhanced, 2.6 nCPM)
- CD151: (group enriched, 190.7 nCPM)
- LGALS3: (cell type enhanced, 69.3 nCPM)
- PAWR: (cell type enhanced, 264.8 nCPM)
- CLIC1: (group enriched, 65.9 nCPM)
- RELL1: (cell type enhanced, 155.2 nCPM)
- GPRC5A: (cell type enhanced, 53.4 nCPM)
- CNN2: (group enriched, 47.6 nCPM)
- C2CD2: (cell type enhanced, 290.2 nCPM)
- IGFBP2: (cell type enhanced, 68.4 nCPM)
- NEURL1B (neuralized E3 ubiquitin protein ligase 1B): (cell type enhanced, 206.3 nCPM)
- GADD45B (growth arrest and DNA damage inducible beta): (cell type enhanced, 244.9 nCPM)
- FANCE: (cell type enhanced, 10.0 nCPM)
- IFITM3: (group enriched, 336.0 nCPM)
- ARHGAP6: (cell type enhanced, 592.5 nCPM)
- RBM24: (cell type enhanced, 111.7 nCPM)
- TCF15: (group enriched, 26.6 nCPM)
- COX4I2: (group enriched, 64.6 nCPM)
- GJC1: (group enriched, 200.1 nCPM)
- TM4SF1: (group enriched, 82.7 nCPM)
- KLHL30: (cell type enriched, 11.3 nCPM)
- LAMB2: (cell type enhanced, 117.8 nCPM)
- EDNRA: (group enriched, 339.4 nCPM)
- MCAM: (cell type enriched, 849.7 nCPM)
- APOE: (cell type enhanced, 882.6 nCPM)
- GYPC: (cell type enhanced, 43.7 nCPM)
- ITGA7: (cell type enhanced, 227.6 nCPM)
- SNX33: (cell type enhanced, 24.8 nCPM)
- SOX13: (cell type enhanced, 97.3 nCPM)
- STOM: (cell type enhanced, 269.3 nCPM)
- TSPAN8: (group enriched, 19.3 nCPM)
- TRIP10: (cell type enhanced, 25.1 nCPM)
- DDAH2: (group enriched, 51.2 nCPM)
- ALX4: (cell type enhanced, 15.0 nCPM)
- CATSPER1: (cell type enhanced, 1.2 nCPM)
- UAP1: (group enriched, 178.0 nCPM)
- SMIM10: (cell type enhanced, 29.0 nCPM)
- PGAM2: (cell type enhanced, 13.3 nCPM)
- FCGR2B: (cell type enhanced, 1.9 nCPM)
- C1QTNF7: (cell type enhanced, 92.4 nCPM)
- BHLHE40: (cell type enhanced, 147.8 nCPM)
- NRTN: (cell type enhanced, 4.3 nCPM)
- WDR72: (cell type enhanced, 5.2 nCPM)
- TSLP: (cell type enhanced, 2.8 nCPM)
- HEPH (hephaestin): (group enriched, 44.7 nCPM)
- NUPR1: (group enriched, 74.0 nCPM)
- MYOZ1: (cell type enhanced, 5.4 nCPM)
- PRRX2: (group enriched, 3.7 nCPM)
- NR1H4: (group enriched, 13.6 nCPM)
- TEAD3: (cell type enhanced, 58.7 nCPM)
- MYL6: (cell type enhanced, 729.6 nCPM)
- PGR: (group enriched, 37.6 nCPM)
- PGM2: (cell type enhanced, 55.1 nCPM)
- SYNM: (cell type enhanced, 117.7 nCPM)
- HEYL: (group enriched, 127.8 nCPM)
- FAS: (group enriched, 21.0 nCPM)
- RHBDF1: (group enriched, 22.9 nCPM)
- GPR20: (cell type enriched, 35.4 nCPM)
- MYLK: (cell type enhanced, 308.4 nCPM)
- PCK1: (group enriched, 7.3 nCPM)
- RDH5 (retinol dehydrogenase 5): (cell type enhanced, 1.6 nCPM)
- FGF1: (cell type enhanced, 234.3 nCPM)
- LMNA: (cell type enhanced, 192.8 nCPM)
- PPP1R14A: (cell type enhanced, 285.7 nCPM)
- TMC4: (group enriched, 18.0 nCPM)
- BTG2: (cell type enhanced, 242.7 nCPM)
- LDB3: (group enriched, 187.0 nCPM)
- MSC: (cell type enhanced, 12.0 nCPM)
- PDLIM4: (group enriched, 5.2 nCPM)
- AFAP1L2: (group enriched, 104.9 nCPM)
- FZD7: (cell type enhanced, 24.1 nCPM)
- NBEAL1: (cell type enhanced, 881.3 nCPM)
- ACSS3: (group enriched, 99.4 nCPM)
- HSPB1: (cell type enhanced, 632.2 nCPM)
- ETV6: (cell type enhanced, 738.2 nCPM)
- FBLIM1: (cell type enriched, 64.7 nCPM)
- ITGA3: (cell type enhanced, 121.7 nCPM)
- TNS1: (cell type enhanced, 517.8 nCPM)
- SELENOM: (cell type enhanced, 267.0 nCPM)
- NRIP2: (cell type enhanced, 28.0 nCPM)
- TGFBR2: (group enriched, 163.8 nCPM)
- HBB: (cell type enhanced, 41.3 nCPM)
- TPM1: (cell type enhanced, 1012.5 nCPM)
- ADH6: (cell type enhanced, 2.4 nCPM)
- TAGLN2: (cell type enhanced, 86.2 nCPM)
- ATP2A3: (cell type enhanced, 27.8 nCPM)
- ARHGEF10L: (cell type enhanced, 270.7 nCPM)
- PFN1: (cell type enhanced, 221.1 nCPM)
- CASQ2: (group enriched, 223.7 nCPM)
- PLS3: (cell type enhanced, 445.2 nCPM)
- MFGE8: (cell type enhanced, 271.2 nCPM)
- PXDC1: (cell type enhanced, 48.4 nCPM)
- CACNA1S: (cell type enhanced, 5.7 nCPM)
- ADRA2B: (cell type enhanced, 2.2 nCPM)
- CDH6: (cell type enhanced, 631.5 nCPM)
- MYH11: (cell type enriched, 1444.2 nCPM)
- MOB2: (cell type enhanced, 104.4 nCPM)
- JPH2: (cell type enriched, 176.1 nCPM)
- KIRREL1: (cell type enhanced, 239.7 nCPM)
- RHOC: (cell type enhanced, 78.4 nCPM)
- SQOR (sulfide quinone oxidoreductase): (group enriched, 23.0 nCPM)
- A4GALT: (group enriched, 39.5 nCPM)
- RRAS: (group enriched, 131.4 nCPM)
- IGFBP5: (cell type enhanced, 233.9 nCPM)
- MYOF: (cell type enhanced, 224.5 nCPM)
- FBXO39 (F-box protein 39): (cell type enhanced, 3.1 nCPM)
- PHLDB2: (cell type enhanced, 523.8 nCPM)
- FILIP1L: (cell type enhanced, 564.3 nCPM)
- TPM4: (cell type enhanced, 345.7 nCPM)
- RIPOR3: (cell type enhanced, 102.4 nCPM)
- RERGL: (group enriched, 330.2 nCPM)
- ARID5A: (group enriched, 93.6 nCPM)
